Transcription factor: DBX1 (developing brain homeobox 1)
Species: Homo sapiens
Database: ChEA3, ARCHS4 co-expression library
Content: the 300 genes whose expression follows the factor's most closely across public RNA-seq samples

Co-expressed genes (300):
TCF12, DLL3, PAX3, TAGLN3, RHBDL3, PTP4A1P4, IGDCC3, DCC, MRPL57P7, WNT8B, RGMB, MAGEA7P, CCND2, TUBBP8, PCDHB2, CHD7, TUBB3, PLXNA2, WSB1, VN1R76P, MRPS18BP1, PCBP4, MTND4P23, VN1R91P, KLHDC8A,
MED15P1, AQP7P3, AKNAD1, DPYSL4, OR52Y1P, ST18, ROBO1, P2RX3, BOC, DLL1, METTL15P3, SNX3P1Y, HDAC2, HNRNPA1, OR10J9P, RABAC1, CEACAM18, CKB, RCN2, TAS2R15P, CRIP1, SERPINA13P, OR1AA1P, MLN, TUBA1A,
KLHL13, CBFA2T2, DPYSL5, RND3, TFDP2, MACROH2A2, ZPLD1, ADGRL2, BTBD17, TUBB2B, CLUHP4, MYCL, CRB1, CCT8L2, SHD, FDFT1, SKOR1, MKRN3, CDH2, CNTN2, HMGA1P7, IGF2BP1, MYO16, POU3F4, APEX1,
OR51A6P, RCOR2, CRB2, NKAIN4, POU3F2, EPHB2, FAM181A, SOX3, HNRNPC, OTP, GREB1L, HMGCR, DFFBP1, POM121L8P, JPT1, PTCH1, SBF2, PIK3R3, SALL1, KDM5B, NES, HMGB2P1, PTPRS, AK3P2, GTF2I,
TUBB, SRGAP3, ASCL5, AGO1, JAM3, TMEM169, BSCL2, ST8SIA2, CAPRIN1, SCHIP1, EBF2, JAG1, FZD3, IFT140, NREP, VANGL2, MAGED4, CDC50CP, ZC3H12C, GPC3, SALL2, NONO, MLLT11, PRTG, CCND1,
CCT2, SOX11, TOX3, OR7A11P, CNPY1, RPSAP60, MAGED1, SH3BP4, OR2T1, PKDCC, MARCKSL1, NUDT11, GLDCP1, PCDHA11, OTX2, RPL21P54, ACTG1, RPL35AP23, ZNF260, PHB1P13, CRMP1, CRIPTOP4, CACHD1, DBN1, MSMO1,
CCNJ, FZD2, EXOC5, IRGC, SINHCAF, PCDHB17P, TSPAN11, DUX4L47, CNTFR, MAGED4B, RGMA, SOCS5P4, RND2, CILP2, OR4A48P, EPHA4, TMSB15B, ZNF169, CDC42EP4, TMEM98, FOXB1, TBCA, APBA2, ZDHHC22, BCHE,
EIF3L, RPL5, DKKL1, SNRPCP9, RBMX, BRD3, RBM4, TEAD2, PLCH1, WSCD1, TMEFF1, TMSB15A, ADH5, MDK, MAGED2, MAGI1, CYP51A1, LAPTM4BP2, FIGNL2, KLC1, PPP2R1A, DTX4, USP9YP10, CBX5P1, LIM2,
PPEF1, FGFBP3, PCDH18, WNT8A, IGFBPL1, KIF1B, WLS, REM2, SNCAIP, KLHL35, OAZ2, SOX21, TARDBPP1, ZNF532, NIPSNAP1, ELAVL2, LRRN1, SMARCE1, KLHDC8B, TSPAN18, ILDR2, LLGL1, SOX5P1, DHCR7, TSPAN6,
UBE2V1P11, ZNF610, CORO1C, DACH1, ZFP82, NOVA2, MID1, HFM1, SDK2, TOX, KANSL2, CHRNB4, MARK2P4, DENND1A, EPHA7, ZNF521, FABP7P1, CXXC4, LDLRAD3, CLDN19, SUMO2, DPH5, NTRK1, HMGN1P9, CNTNAP3P1,
SPAG9, MYL6P4, SPSB4, CST9LP2, NAA40, NKX2-8, TENM4, FADS1, ARVCF, ZNF738, HMGCS1, DMAC2, TIA1, RNF4, POM121L1P, DCAF7, WDR6, RPS29P25, SQLE, EPHB1, DLL4, DDAH2, CRABP1, OR10AE1P, UBE2E3,
CA14, RNF180, ZKSCAN1, ZNF423, DDR1, ZNF16, STK31, CCNB1IP1, NELL2, TRO, NR2F1, NUDT10, NKAIN3, MTND1P3, LRRC18, TMEM256, YWHAQ, IGKV1OR2-3, NKIRAS2, RFX3, NAP1L4, VN1R108P, FNBP1L, MPDZ, USP11
